# congenital megabladder

Organism: Mus musculus
Source: Alliance of Genome Resources disease annotations
Evidence codes: IEA electronic annotation; TAS traceable author statement

A bladder disease characterized by a massively dilated urinary bladder with disruption of the smooth muscle in the wall of the bladder that has material basis in heterozygous mutation in the MYOCD gene on chromosome 17p12.

Associated genes (1):
- Myocd (myocardin): implicated, TAS PMID:31513549 | implicated via orthology, IEA based on MYOCD (Hsa)

Identifier: DOID:0112014
Synonyms: MGBL
Parent terms: is a autosomal dominant disease; is a physical disorder; is a bladder disease
